Organism: Homo sapiens
Source: Harmonizome dataset GO Biological Process Annotations 2025
Set type: biological process
Association: gene-biological process associations from curated gene annotations
Measurement: association by literature curation

Genes (7):
TANK, TRIM21, ITCH, TNIP1, ZC3H12A, DNAJB2, OTUD4

Gene list: regulation of protein deubiquitination
Any process that modulates the frequency, rate or extent of protein deubiquitination. Protein deubiquitination is the removal of one or more ubiquitin groups from a protein. (Gene Ontology, GO_0090085)
Link: http://amigo.geneontology.org/amigo/term/GO:0090085
